microRNA set: GO0034116 positive regulation of heterotypic cell cell adhesion
Species: Homo sapiens
Database: miEAA, miRWalk GO mature

microRNAs (24):
hsa-miR-22-3p, hsa-miR-203a-3p, hsa-miR-342-3p, hsa-mir-520c, hsa-miR-216a-5p, hsa-miR-328-3p, hsa-let-7b-5p, hsa-miR-34a-5p, hsa-miR-708-5p, hsa-miR-199a-3p, hsa-miR-16-5p, hsa-miR-744-5p, hsa-miR-15b-5p, hsa-miR-21-5p, hsa-mir-328, hsa-miR-320a-3p, hsa-miR-608, hsa-miR-1-3p, hsa-miR-520c-3p, hsa-miR-373-3p, hsa-miR-204-5p, hsa-miR-30a-5p, hsa-miR-330-3p, hsa-miR-19a-3p
